GO term: retinoic acid metabolic process
Species: Xenopus tropicalis
Database: Gene Ontology annotations
Description: The chemical reactions and pathways involving retinoic acid, one of the three components that makes up vitamin A.
Identifier: GO:0042573
Synonyms: retinoic acid metabolism; vitamin A1 acid metabolic process; vitamin A1 acid metabolism
Parent terms: is a retinoid metabolic process; is a monocarboxylic acid metabolic process; is a hormone metabolic process
Child terms with annotated genes: retinoic acid biosynthetic process (5); retinoic acid catabolic process (3); 9-cis-retinoic acid metabolic process (4)
Aspect: biological process
Evidence codes: IBA biological aspect of ancestor

Genes annotated directly: involved in, IBA (9):
adh1a, adh1, adh1c, arhgdig, adh1b, adh6, LOC100486839, aldh8a1, adh7

Further genes annotated to more specific terms (8):
- aldh1a1 (aldehyde dehydrogenase 1 family member A1)
- aldh1a2 (aldehyde dehydrogenase 1 family member A2)
- aldh1a3 (aldehyde dehydrogenase 1 family member A3)
- cyp26a1 (cytochrome P450 family 26 subfamily A member 1)
- cyp26b1 (cytochrome P450 family 26 subfamily B member 1)
- cyp26c1 (cytochrome P450 family 26 subfamily C member 1)
- dhrs9 (dehydrogenase/reductase (SDR family) member 9)
- rbp1 (retinol binding protein 1)
